Organism: Homo sapiens
Source: GenCC gene-disease validity submissions

Genes (1):
- SIPA1L3 (signal induced proliferation associated 1 like 3): limited (semidominant, Ambry Genetics); limited (unknown, Labcorp Genetics (formerly Invitae)) PMID:25804400 PMID:26231217; moderate (autosomal dominant, PanelApp Australia) PMID:25804400 PMID:27993984; moderate (autosomal recessive, PanelApp Australia) PMID:25804400 PMID:27993984; 1 more

Disease: cataract 45
Identifier: MONDO:0014799
